positive regulation of oxidative stress-induced neuron death (GO:1903223)
Rattus norvegicus, miEAA, GO Annotations indirect mature

microRNAs (5):
- rno-miR-181c-5p
- rno-miR-195-5p
- rno-miR-199a-5p
- rno-miR-27a-3p
- rno-miR-29a-3p
